# demyelinating disease

Organism: Mus musculus
Source: Rat Genome Database disease ontology annotations
Further genes annotated only to more specific terms: 339
Evidence codes: IAGP association of genotype and phenotype; IEP expression pattern; IMP mutant phenotype; ISO sequence orthology

A central nervous system disease that is characterized by damage to the myelin sheath present around nerve axons.

Genes annotated directly (37):
- Trp53 (transformation related protein 53): ISO from CTD PMID:18550754
- Shh (sonic hedgehog signaling molecule): treatment, IEP PMID:15128833
- Fgfr1 (fibroblast growth factor receptor 1): IEP PMID:11020217
- Nrg1 (neuregulin 1): IEP PMID:30931926
- Cd80 (CD80 antigen): ISO PMID:21310664
- Ptch1 (patched 1): treatment, IEP PMID:15128833
- Myc (Myc proto-oncogene, bHLH transcription factor): treatment, ISO PMID:22076651
- Igf1 (insulin-like growth factor 1): ISO from CTD PMID:9452187
- Hdac1 (histone deacetylase 1): IEP PMID:20037577
- Qki (quaking, KH domain containing RNA binding): ISO from CTD PMID:16245024
- Mbp (myelin basic protein): ISO PMID:10212300; ISO from CTD PMID:2580064
- Klrk1 (killer cell lectin-like receptor subfamily K, member 1): IMP PMID:18160433
- Nefl (neurofilament, light polypeptide): disease progression, ISO PMID:31383792
- Fgfr3 (fibroblast growth factor receptor 3): IEP PMID:11020217
- Tnf (tumor necrosis factor): treatment, IMP PMID:7479982
- Ptgs2 (prostaglandin-endoperoxide synthase 2): IEP PMID:21530210; ISO PMID:14694045
- Tslp (thymic stromal lymphopoietin): ISO PMID:24668732
- Tubb4a (tubulin, beta 4A class IVA): ISO PMID:28393430
- Prrx1 (paired related homeobox 1): ISO from CTD PMID:30566868
- Mat1a (methionine adenosyltransferase 1A): ISO from CTD PMID:8770875
- Scd2 (stearoyl-Coenzyme A desaturase 2): IAGP PMID:9751207
- Fgf2 (fibroblast growth factor 2): IEP PMID:11020217
- Cxcr2 (C-X-C motif chemokine receptor 2): ISO PMID:19616545
- Nkx2-2 (NK2 homeobox 2): ISO PMID:15048854
- Acsbg1 (acyl-CoA synthetase bubblegum family member 1): IEP PMID:17722065
- Mog (myelin oligodendrocyte glycoprotein): ISO from CTD PMID:23360710
- Mapk1 (mitogen-activated protein kinase 1): IMP PMID:27596241
- Kcnj10 (potassium inwardly-rectifying channel, subfamily J, member 10): IEP PMID:24070676
- S100b (S100 protein, beta polypeptide, neural): ISO PMID:21885671
- Cspg4 (chondroitin sulfate proteoglycan 4): IMP PMID:22078261
- Sirt1 (sirtuin 1): ISO from CTD PMID:23547115
- Entpd1 (ectonucleoside triphosphate diphosphohydrolase 1): ISO PMID:17239402
- Ppp1r15a (protein phosphatase 1, regulatory subunit 15A): severity, IMP PMID:18818381
- Ccr2 (C-C motif chemokine receptor 2): ISO PMID:18076762
- Mrs2 (MRS2 magnesium transporter): ISO PMID:21253565
- Klk6 (kallikrein related-peptidase 6): ISO PMID:12023317
- Pmp22 (peripheral myelin protein 22): ISO from CTD PMID:20739560

Identifier: DOID:3213
Synonyms: Clinically Isolated CNS Demyelinating Syndrome; demyelinating diseases; Demyelinating Disorder; Demyelinating Disorders; Demyelination; Demyelinations
Parent terms: is a neurodegenerative disease
Child terms with annotated genes: polyradiculoneuropathy (12); central pontine myelinolysis (2); progressive multifocal leukoencephalopathy (1); Demyelinating Autoimmune Diseases, CNS (303); Subacute Combined Degeneration (2); Hereditary Central Nervous System Demyelinating Diseases (56)
